# proton channel activity (GO:0015252)

Organism: Mus musculus
Source: miEAA, GO Annotations indirect mature

microRNAs (4):
mmu-miR-1906, mmu-miR-214-3p, mmu-miR-3473c, mmu-miR-761
